# PMC5623821 F9

Organism: Homo sapiens
Source: Enrichr library PFOCR Pathways 2023
Set type: genes read from a pathway figure of a published paper
Resource: https://pfocr.wikipathways.org/

Genes (9):
- TYRO3 (TYRO3 protein tyrosine kinase)
- MERTK (MER proto-oncogene, tyrosine kinase)
- PROS1 (protein S)
- SRC (SRC proto-oncogene, non-receptor tyrosine kinase)
- HGF (hepatocyte growth factor)
- EGFR (epidermal growth factor receptor)
- MTOR (mechanistic target of rapamycin kinase)
- GAS6 (growth arrest specific 6)
- AXL (AXL receptor tyrosine kinase)

Study: PMC5623821
